# neonatal diabetes mellitus

Organism: Drosophila melanogaster
Source: Alliance of Genome Resources disease annotations
Evidence codes: IEA electronic annotation

A diabetes mellitus that is characterized by hyperglycemia occurring within the first 6 months of life.

Associated genes (2):
- Hex-A (Hexokinase A): implicated via orthology, IEA based on GLK1 (Sce)
- Hex-t2 (Hexokinase testis 2): implicated via orthology, IEA based on GLK1 (Sce)

Further genes annotated to more specific terms (6):
- Hex-t1 (Hexokinase testis 1)
- Hex-C (Hexokinase C)
- Fer1 (48 related 1)
- Irk1 (Inwardly rectifying potassium channel 1)
- lmd (lame duck)
- Sur (Sulfonylurea receptor)

Identifier: DOID:11717
Synonyms: diabetes mellitus syndrome in newborn infant; neonatal diabetes
Parent terms: is a Infant, Newborn, Diseases; is a diabetes mellitus
Child terms with annotated genes: transient neonatal diabetes mellitus (2); neonatal diabetes mellitus with congenital hypothyroidism (1); permanent neonatal diabetes mellitus (7)
